# CAGGAGU

Organism: Homo sapiens
Source: miEAA, miRBase Seed family mature

microRNAs (1):
hsa-miR-4433a-3p
